Pathway: untitled
Species: Rattus norvegicus
Database: PANTHER Pathway, Enrichment Map gene sets
Identifier: P05916
Note: members projected from human orthologs

Genes (22):
- Adcy2 (adenylate cyclase 2)
- Adcy7 (adenylate cyclase 7)
- Avp (arginine vasopressin)
- Gnai1 (G protein subunit alpha i1)
- Gnai2 (G protein subunit alpha i2)
- Gnai3 (G protein subunit alpha i3)
- Gnao1 (G protein subunit alpha o1)
- Gnb1 (G protein subunit beta 1)
- Gnb2 (G protein subunit beta 2)
- Gnb3 (G protein subunit beta 3)
- Gnb4 (G protein subunit beta 4)
- Gnb5 (G protein subunit beta 5)
- Gng10 (G protein subunit gamma 10)
- Gng12 (G protein subunit gamma 12)
- Gng3 (G protein subunit gamma 3)
- Gng5 (G protein subunit gamma 5)
- Gng7 (G protein subunit gamma 7)
- Gng8 (G protein subunit gamma 8)
- Gngt2 (G protein subunit gamma transducin 2)
- Oprk1 (opioid receptor, kappa 1)
- Oxt (oxytocin/neurophysin I prepropeptide)
- Pdyn (prodynorphin)
